Factor: MAX (MYC associated transcriptional regulator X) (part 5 of 10)
Species: Homo sapiens
Database: GTRD 20.06
Method: at least one ChIP-seq meta-cluster of the factor in the promoter, -1000 to +100 bp from the transcription start site

Bound genes, continued:
CECR3, ENSG00000253242, ENSG00000168746, OTULIN-DT, ENSG00000282278, RPL5, MRPL19, KLC3, H3-3A, ENSG00000268564, HSD17B4, RNF103, ENSG00000277916, RDXP1, AL359232.1, MIR4525, TMEM201, RNA5SP532, TBC1D12, LINC00237, NCALD, AL354811.1, TREM1, ENSG00000279153, OXLD1,
KLHDC8A, HMX2, AC120024.1, FNBP1, RNU6-675P, RPA3, ENSG00000259815, ENSG00000205361, LOC105370169, SELENOT, LNCTAM34A, CDC25C, TARS2, AC079801.1, ORAI3, SLC6A7, PSMC5, BTG1, PNPLA2, ULK2, BPESC1, MYO1B, CCDC39-AS1, TIMP1, WFDC10B,
LOC105378482, ENSG00000258740, SHISA8, ENSG00000226200, ZNF462, RASGEF1B, TRGV9, ENSG00000260571, RN7SKP80, RPL4P4, ENSG00000146521, ARHGAP29-AS1, CRACD, BST1, AC108142.1, ENSG00000232727, ENSG00000261304, DDX54, RPS27P30, ENSG00000280129, FBXO31, SCGB1A1, GNL3, SLC30A4, ENSG00000278953,
SMC1B, ENSG00000279781, AC024610.2, PLXNB2, CORO2A, LOC105375610, DHRS7B, TLK2, YEATS2, MTLN, H4C12, TLNRD1, ABCB4, SIRT6, EML4, KEL, PARP12, AC015574.1, DBT, AC018685.2, AC007686.2, FBXO45, STX6, FHL2, PCDH1,
AL354977.2, PCARE, ENSG00000256906, AC069209.1, ENSG00000246596, RPS6KA1, SMAD7, RNU4-67P, WDR11, SHKBP1, TPSP1, TOM1, MEN1, AC246785.3, AC104777.1, DCLK3, MRFAP1, ENSG00000259098, RHEBL1, HPS1, ENSG00000267063, ADPRHL1, MAIP1, SNRPD2, AL449423.1,
ENSG00000281808, CNN1, RPL13AP19, KLHL8, MRPL45, WWC1, AC116348.1, AL139118.1, HOXB6, CFAP97, ENSG00000264057, AC114488.3, ITGB1, ZNF544, TTC31, ELMOD2, ENSG00000264289, ENSG00000244300, LINC00680, CCR5AS, RPL7P30, ENSG00000255835, RALGDS, SERPINE1, ENSG00000271849,
PRKG2-AS1, ENSG00000248161, SOCS2-AS1, GUCD1, CSNK1D, AL161729.1, AL133297.1, EFCAB10, CFAP95-DT, ENSG00000250984, SIVA1, Z99774.1, GMIP, FABP6, ENSG00000250508, TET2, TMEM39A, LINC01504, GIMAP1, LINC01143, ALDOA, SNORD45A, ENSG00000227118, NAA11, RFX4,
AMOT, INTS4, IL21R-AS1, ENSG00000226355, PLA2G2A, P4HA2, GRIN2B, RHCG, MATN1-AS1, ENTPD8, LINC02166, ZNF761, ADAR, NAA16, AC068594.1, SLC17A6-DT, HYAL3, KMT2C, LOC105374171, RAC3, NMUR1, CARD6, RPS18, LOC124905951, TFEC,
MESTIT1, FAM222A, RASSF2, SCIRT, LPL, AC099788.1, BARHL2, NUDT4, FLI1, ENSG00000258301, MIR3197, MAN2C1, AURKAIP1, ENSG00000261147, AC015849.2, AC138207.4, ENSG00000187952, RCCD1, RPL9P30, RN7SKP130, AC092140.1, ERAP2, ORC2, LRIF1, AL109945.1,
ANKRD55-AS1, ENSG00000228283, TAF1C, TIMCC, ZNF423, ENSG00000259235, VPS26B, AATF, C1orf146, LMTK3, TXLNG, RNU2-19P, TRIP4, GUCY1B1, ENSG00000164616, ENSG00000226133, ENSG00000237298, AC103702.1, ENSG00000148362, ENSG00000232445, ITFG2, ENSG00000227491, SNTG2, TNPO1, MIR1293,
LINC00896, LRRC8D, FBXW2, FAM120A, PIWIL4, LIME1, GZMM, RAPGEF5, ERBB4, CYB5D1, RBM42, TMEM115, TLCD5, MIR635, IGF2BP2-AS1, AP003555.2, METTL4, KCNH3, NR4A1AS, CDC50A, SNORA70I, ENSG00000278901, RAB21, LINC00885, CIBAR1,
ENSG00000231207, STAU1, ZNF595, JUN, MAPK8IP3-AS1, ADCK2, DFFA, MMD, PRPF31, IFNAR2, MED13L, SURF1, ENSG00000231840, LINC00861, ATF2, AC022784.6, FAM229B, ADCK5, PRR4, DGUOK, TMSB10, GPAT4, PPIP5K2, APLF, ZNF135,
LOC101928087, ZNG1B, ENSG00000249776, MAJIN, LOC105378933, THEM4, LINC02371, ENSG00000232909, NCEH1, ENSG00000263873, ENSG00000235420, ENSG00000214369, LOC124904767, ENSG00000258785, PARS2, C4orf33, PRM2, PVR, TRPC2, ENSG00000214031, AL158817.1, UBE2S, AC084024.3, MIR4435-2HG, ENSG00000268660,
MDM2, CEMP1, CDC20P1, MTFR1L, RBM26-AS1, ENSG00000230526, AC012676.3, ATP5F1E, RLN1, INSL6, SEC23B, PRDM10-DT, SH3BP5L, AC007221.1, MIR4479, KRTAP4-2, XPC, ACE, DNAH2, AC087893.2, RN7SL429P, SNX2, SGK1, RNU4-38P, CDH26,
EIF3I, ENSG00000246560, AC018680.1, SARAF, ICA1, SPINT1-AS1, ENSG00000254114, CFAP92, LINC01524, POLR2G, MED31, CEP131, PSMD14-DT, LRRC43, LDAH, RPL7P16, FNDC7, CSF2, LRRC37A16P, TMX2, LINC01291, IGKV3-20, CD24, AC005920.4, AC027804.1,
MAP2K4, AC010336.1, MT-TE, SCPEP1, SLC38A2, GPR199P, ENSG00000254670, PKD2L2, DNAJC3-DT, NRSN2-AS1, ABTB1, RHBDL1, ENSG00000237276, BARX1-DT, CPA1, ANXA11, DCAF8, ENSG00000273257, MIR4740, ENSG00000246898, AC092811.1, LINC03009, MAPK6-DT, AC073389.1, LOC105377543,
FGF21, SSMEM1, TTI2, GNPDA1, PLCD1, CYB5D2, MIR4446, SPIRE2, ENSG00000272734, TTC1, EIF2B4, ENSG00000254328, ENSG00000279393, AL023881.1, TLR9, C11orf91, OTUD4, SPINK13, AC113194.1, ENSG00000267173, LHX4, ZNF181, SDK1, AC087276.2, ENSG00000233313,
VGLL4, CHRNA2, CALHM1, LOC124904671, ARHGEF28, SLC4A4, INTS3, PPP1R12C, AL139142.1, LINC00293, AL356961.1, RNU6-1291P, BTBD6, AC022916.4, BEGAIN, ADGRL4, HRAS, ZNF572, DCAF15, ENSG00000252200, TYK2, LINC01843, WHSC1L2P, CBX4, CRYZ,
ENSG00000274817, LOC101927896, FAM171A1, OSBPL10-AS1, HASPIN, HDIP1, TACSTD2, ETS2, AL365181.4, FNTB, IVNS1ABP, UBE3D, KNTC1, MTHFR, GH1, CARHSP1, AP4B1, AC087863.2, ENSG00000144455, CDKN1C, TRMT44, RAB35, INTS6L-AS1, RNU4-2, TRIM33,
LPAR2, CNST, VPS26A, ENSG00000268744, AL513327.1, AC091045.1, CWC25, IL1R1, AC019349.1, MIR449C, LYPD4, ATP6V0A4, SNRK, SFXN4, ENSG00000267147, AL022157.1, LINC01010, H3C8, ZNF438, MIR532, PACS2, BAIAP3, UBE3C, KCNJ9, EPHB6,
CEBPG, ARHGAP11B-DT, TSPY26P, CHP1, RNU6-993P, UBA7, POLG2, PDZD9, ARHGAP6, STMN3, MIR1915, RAPSN, COX19, MIR7850, PGM1, CXCR4, HDHD5-AS1, ENSG00000253852, LRAT, RN7SL774P, TEFM, DLST, PHGR1, ANKUB1, ALPK2,
BTN3A3, DIDO1, RPRD2, ARHGEF17, LINC02607, ENSG00000277413, ZNF468, ENSG00000264714, GABARAP, DPY19L2P5, WFIKKN2, NOTUM, CRIPT, AIP, ZNF624, MYT1L, ENSG00000249157, AC135048.3, STK11, LINC02572, MRPL51, CREM, ENSG00000251450, ENSG00000254786, MYO1F,
MDFI, AL138895.1, PRMT8, HSPA1B, LOC124904687, FAM86B1, C6orf136, AC008897.3, ENSG00000248101, AC002553.1, ITGB8-AS1, PARD3, AC012081.1, PSMD8, ENGASE, RPL23AP7, CD320, ENSG00000261761, LOC101927793, GRIK2, LOH12CR2, PCDHGA11, LINC02352, RUSC2, BANCR,
KHSRP, SKIL, WDR97, AL355803.1, ENSG00000242162, EEF1GP7, AC051619.7, ENSG00000272502, ST8SIA5, ABCB8, ENSG00000250529, ENSG00000273270, NCKAP1, MT-TS1, GATA6, ENSG00000259304, TOB1-AS1, LTBR, RPL7L1P8, AC005746.2, STON1, SEPTIN4, SCAF1, RCN1, LINC00347,
CPNE5, ATG4D, KLHL26, SUGT1P4-STRA6LP, VAX2, LINC01252, SOX11, PYGM, ARL2-SNX15, PFKM, SF3B1, CCNQ, MDGA2, PRKCB, ENSG00000267591, MIR762, KCND2, EPO, AC005606.2, IGFBP4, SLAMF8, AC233728.1, GRM8, LGALS8, LOC101927588,
GDI1, LINC01876, OTUB1, MT-CO1, PARD6B, ATP6V0B, ZHX2, ENSG00000268751, TMEM33, ANP32A, KDM3B, ENSG00000250385, ZNF711, MSL3P1, ENSG00000283528, ENSG00000255760, SMIM30, TFIP11-DT, ENSG00000270607, LOC124907878, KRTAP12-2, AC137630.3, ENSG00000213189, ESF1, LAMB1,
AL121917.2, ENSG00000234588, UBE2Q2P13, PPP1R36, ENSG00000275011, PRRG4, TAX1BP3, AC010907.2, AC063977.6, NFIL3, DUSP10, ENSG00000258935, AC138393.3, ENSG00000279113, ENSG00000225173, ARHGEF12, LIX1L-AS1, NUDT21, FLNC, ENSG00000262097, CDR2L, SSX13P, C19orf53, MAGI2, RNU1-104P,
C2orf80, RNA5SP48, ALDOC, DCTN6, NTN3, AL109614.1, LSM5, NUMA1, AC104794.3, RHOC, ENSG00000233858, ENSG00000255198, ENSG00000254887, PRKG1-AS1, AL356310.1, SLCO5A1-AS1, ERLIN1, PPCDC, AC015912.1, SNHG10, ENSG00000232352, PPP1R13B, SESN3, MAEL, ENSG00000125514,
ZNF843, AC110285.5, LINC01179, KLRF2, RAET1L, ENSG00000258971, ENSG00000229167, MIOX, LINC02078, OSTF1, SLC37A2, MSTO1, LGALS1, AL512604.3, CENPL, ENSG00000224318, KNDC1, AP001172.1, EHD3, NIPBL, GREB1L, CYTL1, KCNC2, AC025171.4, GRPEL2,
SHBG, MIR3677, ANKRD16, ENSG00000228477, ENSG00000244479, THSD7A, PPP1R35, MIR1587, IMPACT, ELP4, RNU6-782P, SNORD18B, MIR5093, LIN9, ENSG00000233737, RNY1, CYYR1, MIR577, C6orf89, LINC02375, LINC01366, RIMKLB, ENSG00000236352, ENSG00000279441, CCDC74BP1,
ADCY3, PAPLN, MRPL13, PLOD2, ARFGEF2, ENSG00000204365, ENSG00000253887, SESN2, AC025437.5, ZFAND6, SIPA1L1, TMEM107, ENSG00000267228, DEFB124, AC079380.1, SRPK2P1, AC092813.1, CDC26, ZNF93, NEMP1, PKP1, SLC25A13, RORA, IGF2R, KC6,
COX6C, ENSG00000224680, BBOX1-AS1, HERPUD2-AS1, COLEC11, LINC00879, LINC00221, ATP6V1G1P5, AC145207.1, RNU5B-4P, PRKG2, RBMS3-AS3, ARHGAP45, HIC2, AC092067.1, ZNRD2, ENSG00000279650, ENSG00000269588, PRRT1B, NUTM2A-AS1, FBXO39, PLA2G4B, CHRNA6, RN7SKP244, NHEJ1,
OAZ1, SF3B3, LOC105373953, MAP3K4, ENSG00000232603, HOXC-AS2, AC010776.3, DIP2B, ENSG00000228782, AC116351.2, TBCC, SPRING1, TSTD2, TACC1, TMSB4XP4, SMYD2, TH2LCRR, VRTN, ENSG00000225864, HVCN1, AC003986.2, ENSG00000264920, PDCD10, MTCP1, LYRM7,
ENSG00000277035, ZNF681, PRKCE, GTF2IRD2, AL162497.1, ASB16, MST1L, PON2, KPNA4, ENSG00000267472, BNC2-AS1, PRR5, TMEM273, MT-TQ, ENSG00000253257, FBXO46, AHCYP5, BEND3P2, AATBC, EIF1AD, PODN, RNF215, DCLK2, CSPG4P13, ARSB,
RAD51C, MPV17, THADA, UTP25, EEF2KMT, DDX46, MINAR1, CMKLR1, OR1X1P, LRRC37A17P, SPINK4, RBBP7, IL18R1, TMEM67, RFC2, CUL4A, RTP4, ENSG00000250999, CAMSAP3, SMAD1, RNU6-1039P, KRT10, HSPA1L, C1orf226, MRPL52,
ATP8B1-AS1, C16orf86, TEX26-AS1, MROH1, CEACAM16-AS1, AC096540.1, DUSP11, H2BC27P, RNA5SP275, ENSG00000270980, ENSG00000231154, ENSG00000231187, FXN, LOC101927018, AF121898.1, ATP5MK, PTPRM, OTOS, MIR200A, MIR609, HERC6, ENSG00000232807, GRIA2, OLMALINC, AC068025.1,
B4GAT1-DT, HBQ1, LINC01124, ANKRD13A, ENSG00000226819, FPGT-TNNI3K, MIB1, AC015871.4, AC073842.2, ZFP28-DT, SPART-AS1, DKFZP434A062, ENSG00000224063, MED13, ARL6IP4, GPT2, EXOC2, PCDHGB5, H4C13, NSUN5, AC009961.1, ELOA-AS1, ENSG00000240759, MIR3646, GORAB,
SFXN5, RSPH9, AP001107.6, ITPKB-IT1, PPP1CA, CA8, SRRT, ZBTB35, CDIPT, HP1BP3, ENSG00000271380, CLDN19, PITHD1, APCS, RSRC1, AC093904.1, KIAA0930, RAI2, SLAIN2, ZNF100, NACC1, PRDM5, RPS7P3, RNA5SP492, RNA5SP280,
ADAMTS14, RRAS, CBX6, SLX9, TRBV21OR9-2, ATP6V0D1-DT, ZMAT2, ENSG00000261549, ENSG00000259570, AC010319.3, SORBS3, ATG12, ZKSCAN1, AC091152.2, OR10S1, RDH11, G6PC1, OSBPL7, ILF3, Z99943.1, ZNF529-AS1, C11orf21, ENSG00000178130, MIR567, DDX20,
PAG1, ENSG00000236318, SYNE4, RN7SKP114, ALG11, LNCPRESS1, DOC2A, AC021785.1, AC007114.2, ENSG00000283366, ENSG00000225446, AC036222.1, AL513211.1, ZNF37A, AC067930.1, NR2F1-AS1, FGF13, CREB3L1, LINC01460, CSRP1-AS1, L3MBTL3, DMKN, JADE3, ENSG00000234771, TMEM255A,
ENSG00000257094, ZNF888, MIR548AU, SPECC1L-ADORA2A, CELA2A, LINC00705, ENSG00000258507, SLMAP, ELF2, CDYL-AS1, MIR6508, IL4I1, TAF1A, AF127936.1, CSF2RB, AC007849.1, AKAP2, TMED9, ENSG00000237259, ZNF143-AS1, SCOC, PCSK1, ENSG00000269054, TRIP12, ENSG00000260776,
UBALD2, ENSG00000231468, OTX2, DEPDC1B, GPCPD1, SLIRP, LINC02179, FRZB, ABITRAM, CCDC61, COX7A2, POM121L2, ENSG00000260475, ACTRT3, RN7SKP210, SPATA2, CCDC74A, DDX11L5, CHRNB4, ST8SIA4, AL121892.1, AIPL1, C1GALT1, IGKV2-24, CHCHD4P5,
AC027801.1, LINC02848, RPS5, ORC6, ENSG00000234336, SMPD4BP, MADD-AS1, S100A15A, ENSG00000283577, TEX29, PRSS35, RPS4XP4, BRD8, IFT140, NCLN, UBE4B, NEDD4, ENSG00000283332, RETREG3, HSD3B7, ZNRF3, RBPJL, TRBV23OR9-2, KCNA5, CILP2,
TP53AIP1, RNU6-920P, AC004803.1, TIGD3, LRRN2, AS3MT, MMP1, LOC128071543, ENSG00000269243, HAR1B, ARTN, BCRP3, TTC9B, RPL26L1, MYOM1, PRKAG1, ENSG00000258728, LINC01257, RNU6-728P, SIK3, MIR8064, GRINA, DPP8, LGALSL, RPS5P5,
ZNF558, OOEP, FABP3, JTB, OBI1, CDH20, KRT18P64, KNSTRN, FHDC1, RTN4IP1, LINC02897, RNF207, ENSG00000230067, ENOSF1, RCE1, ARSJ, TDRD10, AQP1, RN7SL832P, ERI2, MIR320A, AC006213.2, AC105275.1, PDK3, RNU5D-1,
ANAPC13, BCS1L, PTOV1, SH2B3, SSPN-AS1, RAB42, FASTKD3, AC114489.1, AC100797.1, GOLGA8B, ETAA1, PPM1H, USE1, CHRNE, CSAG1, AL162151.1, PTPRC, LINC02418, TMEM60, RPP25L, TRMT5, LOC105376429, SLC35A4, GALNT16, ENSG00000259316,
CNTN5, ENSG00000233703, TTLL1, LRRC15, ENSG00000230477, AC107884.2, RPL35AP26, ARIH2OS, COL23A1, TRMT10A, LINC02984, AC110285.6, AL136982.7, AL139123.1, LINC00922, DPH5, FGF1, CEBPD, APOB, ENSG00000233609, CRTAC1, AC007952.6, RBM14, SLPI, C20orf96,
TESC, MAPK3, IQCK-AS1, JAKMIP2-AS1, LMOD1, PITX1, LINC01451, KCNJ8, E2F3, PPME1, DUSP9, CEP192P1, ENSG00000283494, CD99L2, PCOLCE2, SEC13, ENSG00000248235, AP3M1, ENSG00000283393, RPS18P5, ZKSCAN5, ENSG00000280414, NMRAL2P, PRKCQ-AS1, GABRA1,
HMGB1P7, UGT1A12P, C1RL-AS1, SAMD3, ATP1A1-AS1, SERINC5, ENSG00000260018, LOC730098, ZNF28, MEIOC, DDHD1-DT, RPL7AP80, ACTN4, SNX16, CNOT2, ENSG00000262583, DGKG, MIR8074, PROCR, ENSG00000172974, ENSG00000272617, SNAPC1, ENSG00000270252, ENSG00000214433, CEP104,
ENSG00000253653, DAB2, ENSG00000253172, STYXL1, PIGN, LOC100506405, ENSG00000283010, AC073530.1, AL355483.2, CCAR2, ENSG00000283451, UNC93B1, SLC6A9, RNVU1-34, RN7SL2, GPR15LG, AC092435.1, ZNF841, RPL10P6, RNA5SP450, SYT13, ENSG00000273154, RRAGC, AP1M1, ENSG00000243193,
CERS2, ENSG00000275559, POP7, SLC4A11, VIM-AS1, SLC27A4, LINC02202, CCDC159, CFAP46, RPL36AP14, PAOX, PRRG1, AOX1, DNAJC9, AC007656.2, CCL4, PAPSS2, ZNF84, ENSG00000279878, LINC01794, VPS45, ATP6V0E2, INSIG2, MPZL2, ENSG00000229647,
HNF4A, AC008115.1, OPRK1, FAM174A-DT, AC044802.2, LINC02744, ENSG00000228169, LOXL3, ENSG00000214132, TRIM5, ZNF784, ADGRE1, ENSG00000263237, SLC22A20P, F10, AC104640.1, MAP2K7, OSBPL8, LINC01258, HSPE1P27, HNRNPD, VPS13A-AS1, AC125494.1, CEACAM20, CRYBB2P1,
LHB, ENSG00000233203, ZSCAN18, PCDHA5, SLC2A6, DDX60L, HMGN1P15, DMRT2, IDH2, MAFF, HAVCR1, ATXN8OS, LNX1, PGAP2, LINC00698, TBC1D2B, ANKRD62, LOC124907890, ENSG00000275201, AC097358.2, UBASH3A, KCNK4-CATSPERZ, RPS4XP14, PPP2R2D, ZBTB22,
KCTD3, LINC00661, FGF9, ENSG00000258288, ENSG00000227248, ENSG00000279576, ZNF892, HIST1H3B, SRSF6, AL157400.3, RHOD, PAPSS1, ENSG00000278454, PARD6A, SACK1G, ENSG00000224963, AC074011.1, RN7SKP92, SMIM29-AS1, ENSG00000224187, STING1, PSMA3-AS1, MARS1, ENSG00000176882, MRFAP1L2,
FAAP100, SIRPG, ZSWIM2, NEIL2, LSS, NOP9, ENSG00000260156, LINC02122, PTGFR, LOC100287808, HARS1, TDP1, NRXN3, MIR4726, TOR1A, FREM1, ENSG00000279253, ERVW-1, NBAS, ENSG00000260152, ZBTB6, AL928596.1, COX15, UTP4, FLJ33534,
STARD8, CYP26C1, FAM27C, ENSG00000245156, LRCH1, TTLL4, PLEKHJ1, SLC25A11, ZNF593, NTPCR, PCDHA8, ROR1, ENSG00000242756, LINC02772, ENSG00000224032, NHSL3, SNHG7, GJB2, ENSG00000227711, LOC100288208, PIP4P2, COMMD6, MIR596, TRAJ54, AC032019.1,
LINC03002, DR1, TPRA1, EFHB, BMP1, RNA5SP174, RNU6-777P, DYNC1LI2, ZNF507, ELFN1-AS1, COL16A1, ENSG00000253217, MAPK8, ZNF789, MT3, LINC01643, RAB6C, NCKAP1L, DPY19L4, BBX, MSRB2, TBX20, GUCY1A2, ENSG00000278997, AL008635.1,
ENSG00000251635, NLRC5, HOXD10, LNPK, ENSG00000230337, ENSG00000252211, KLHL24, ITGA3, ENSG00000229143, TRIM36, DISP2, RPUSD1, BCL7C, ENSG00000186493, CARD16, ENSG00000255432, ENSG00000265233, PSMD13, LINC02751, ENSG00000267416, CDC42SE1, COX17, ENSG00000235945, ENSG00000169662, DARS2,
NHLRC3, GAR1-DT, PRLR, TCL1B, TBX19, ENSG00000254543, ZMYND12, TMEM161B, IL7, SEC61G-DT, ENSG00000279068, AP003059.2, PPEF1-AS1, AC073842.1, MAPRE3, LRP1B, CDCA3, ABCA13, ENSG00000279490, DACT3-AS1, AC100788.1, AGPS, DIXDC1, CHAT, DHX38,
ENSG00000259579, CBFA2T2, AC067750.1, FABP5P3, ZNF566, ME3, DXO, MDH2, LZTFL1, ZDHHC13, ENSG00000279829, LDLRAP1, C1orf174, CPEB4, PHF3, OSTM1, CLUL1, TLL1, MSANTD4, TMUB1, GPRASP1, LINC02615, RNU6-271P, AC017002.1, CAVIN2,
ENSG00000244167, RPS9, SNORA11G, PPIL2, MRPS30-DT, ENSG00000111780, KLRK1-AS1, NABP2, FAM227B, ANKRD36C, MAP7, PHC2, DCAF13, ENSG00000279235, FIZ1, ENSG00000280212, NAALAD2, SASS6, FSIP1, HERC2P9, IFT80, ANKRD13C, GRHL2-DT, UTP6, ENSG00000254067,
TSTD1, LOC284788, VANGL1, ENSG00000181395, SECISBP2, ENSG00000272967, LINC03122, NRN1L, RN7SKP112, AKIRIN1, LTK, PARL, RN7SL30P, RPL26P4, NADK2, ENSG00000271698, CCDC22, MIR5188, AC008738.7, DLC1, USP38-DT, CACNA1B-AS2, ENSG00000166848, AL590302.1, ENSG00000233108,
LMAN2, ZC3H3, LHX8, ENSG00000215006, EPB42, IL23R, DELE1, TMEM187, RAC1, MIR155HG, GSK3A, H2BC17, ENSG00000272894, CHAMP1, ENSG00000213857, KLF2P2, STK32B, ENSG00000225292, TAF9, AP000547.3, MPV17L, AC009336.1, ENSG00000217372, LINC00222, TUBA3GP,
TSPAN32, AHCTF1, SMG7-AS1, LOC102724624, AC027307.1, SLC9A4, ENSG00000259474, HES7, STK40, ZC3H10, SLC39A3, PHOSPHO2, WNT7B, NEGR1, ZWINT, SNTB2, ENSG00000267146, TIMM22, RNA5SP221, MTFR2, TLL2, CEBPB, OTULINL, AC114808.1, IGSF8,
JADE1, AP003680.1, ENSG00000267583, MPND, ENSG00000250535, USP4, LRRC74B, TMEM222, MAST3, ABI3, FBXL9P, DTNA-AS1, ENSG00000277782, MT1P3, AC008799.2, GALNT4, SNORD114-28, ZNF821, FCHSD1, SMAD5, SP4, TCEAL3, EOLA1-DT, AC005523.1, CHRNA3,
ENSG00000278275, PRCC, SNORD83A, KCNK6, GPR157, LOC105375050, ENSG00000232903, NAT9, ENSG00000277460, AP4S1, OR10J2P, TAF8, U2SURP, FERMT1, MIR4421, ZBTB1, ENSG00000265342, RPL21P2, MIR3976, FXYD6, TANK, ENSG00000124224, SDHAP2, COQ10B, AC006450.2,
LCLAT1, MYO10, MMP3, LINC02037, CRB2, STOM, MAGEA1, AC011450.1, MT-ND1, BAG5, CXCL12, ENSG00000271192, ADORA3, SIK2, AC009522.1, SNORD51, AC148476.1, PLEKHO1, BICRA-AS2, SLA, HAP1, TOP2A, HIF1A-AS3, TEX46, MIR25,
DIS3L2, ENSG00000260526, DCLRE1C, NR2F2, MIR4270, ENSG00000255992, RN7SKP227, LINC00242, ENSG00000278982, YIF1A, CYP27C1, LINC01503, BTN3A2, LAPTM5, QTRT1, AC016876.3, MT-TM, CD52, NSD2, LOC100288001, GPR75-ASB3, AC011468.5, NINJ2-AS1, AC098614.1, RGS9,
SNORD1C, LINC02961, MIDN, GATAD2B, TCP1, HS1BP3, SCARB2, SOX30, KIAA1217, ENSG00000260664, AP005137.2, DNAI2, SLC35E2B, ENSG00000277957, SACK1A, SPRTN, LIF-AS1, CRMP1, HNRNPA1L2, ZNF629, AC097658.2, RNU6-9, RPS29, VSIG10, PEDS1-UBE2V1,
NEBL, TNFRSF13B, SYT9, AP001628.2, DNAJC11, ADGRF3, ENSG00000248288, RPL19P3, CT83, UTP18, ENSG00000267047, DHX32, RAB38, FMO6P, LMAN2L, PKP2, ENSG00000257570, JAGN1, ENSG00000253395, ENSG00000229112, PLA2G2E, TMEM237, ZNF582-DT, RAD21L1, TMEM160,
TMEM177, G2E3, B3GNT8, ENSG00000279459, DAO, STARD13, ENSG00000257954, WBP4, ENSG00000230165, ENSG00000240429, AL592146.1, RBM27-POU4F3, B4GALT4, FAR1, NAB1, ZNF667, ENSG00000256540, AL163953.1, ENSG00000258964, SPDL1, ATP5F1A, RNF169, ENSG00000242791, LINC01140, LINC03053,
RNU4-26P, LRRC56, RNA5SP52, ULBP3, EIF4G3, AKIRIN2, BATF3, HMBS, CDS2, GDAP1, PVRIG, ARCN1, HECTD1, AC027682.6, MIR4727, TMEM87B, AL133481.1, DYRK1A, DDX17, ENSG00000279171, ENSG00000276576, PTPRCAP, IGHJ5, SUPV3L1, AP1B1,
FAM21EP, HMCN1, PLA2G1B, AC127521.1, MIR1302-3, SNX9-AS1, ENSG00000267658, NR0B2, RBM12B, LINC01708, CYP4F12, DTWD2, CARD8-AS1, AC093512.1, TTLL12, PEAR1, ACHE, PEX7, ADSS2, RNVU1-27, HSD17B8, TMEM150C, TMEM185B, NEK7, SMTNL2,
MAK, LINC01443, CZIB, TMEM182, ENSG00000261029, TMEM150A, AP000697.1, SUB1, P4HTM, ENSG00000227262, ENSG00000279433, OLFM1, ENSG00000239539, ENSG00000253865, ENSG00000267336, STAMBP, RAB18, USO1, AC108463.2, ENSG00000248884, MOCS2-DT, SLC12A8, MYPOP, COL14A1, AP001619.1,
ENSG00000256379, LINC01563, CRB3, ENSG00000260828, FAM227A, NTF3, ENSG00000241572, CPLX2, CFAP36, ENSG00000231513, LINC01332, SSTR1, IDS, ASB8, ZNF566-AS1, AFF4, DNAJB11, SEPSECS, PIERCE1, RANBP3-DT, BPIFB2, CENPVL3, AC243547.2, KDM6B, RPL31P43,
FCRLB, ENSG00000279852, WWTR1-AS1, IGHM, SIRPB3P, ZNF480, PAQR5-DT, KRT18P12, MAFA, LINC00877, MADCAM1, AC078851.1, ZNF326, NPHP4, ENSG00000230690, ENSG00000255966, ENSG00000227910, SELENOM, PGM2, COL25A1-DT, DUSP15, AL358472.4, TIMM50, LINC02535, DAGLB,
ARRB2, DYNLL1, STK38L, ENSG00000280242, COA3, BOLL, ENSG00000223843, MMEL1, PDE7A, GNAO1, RPL36AP48, RN7SKP179, IL13, MIR146B, FYN, PTK2, ABCA11P, ESYT2, UMAD1, ENSG00000224093, NUDT12, ENSG00000231920, KPNB1-DT, H3C12, HTR1B,
STXBP6, RADIL, AVEN, NOTCH1, ZSWIM3, ENSG00000274547, RPL7AP8, SEMA3F, NTMT2, RNU6-1106P, AC100793.2, LINC00330, AC005291.2, CDCP2, FBXO43, AC035139.1, SLC1A3-AS1, HSDL1, PLEKHG4B, RRAD, LOC124904863, SEMA3A, ENSG00000236514, KLF7, CCNF,
PRIMPOL, TGFB2, RPS6KA4, ARHGAP40, NDUFB10, AGPAT3, C8B, ARID4B, ENY2, WNK1, TSLIG2, CCNT1, DYNLT4, PSMC1P5, GIGYF2, MGAT4B, LINC01305, NDUFS2, ENSG00000247570, WDHD1, SLC2A9-AS1, NDST4, ADGRA1, THBS4-AS1, SUV39H1,
ZCCHC13, C10orf55, AL353801.3, ENSG00000279254, HEMGN, ARL8A, CPT2, ENSG00000216775, DPH5-DT, ENSG00000261458, AHNAK2, ENSG00000251461, COX7CP3, ENSG00000234692, LINC01192, RN7SKP119, NOAZFP, AC009097.2, BRICD5, LOC100533631, Y_RNA, NEK5, ENSG00000280607, DDB2, SLC75A1,
ABHD11, C1QTNF2, AC010761.2, MIR6131, ATG9B, LOC101928499, GPR143, GATD1-DT, HMGN4, SECTM1, ENSG00000252284, FAM3C, AC093424.1, KRI1, ENSG00000283485, RNY3, AC027237.4, ENSG00000275944, ENSG00000258569, CERT1, NDUFB4P2, FBXW9, BCAR3, ADIPOR2, TMX2-CTNND1,
FKBPL, ZC3H7A, AC115522.1, ENSG00000254042, NFE2, GNRHR, RN7SL82P, AP3D1, TMEM165, MAHAC, ENSG00000258941, WFDC21P, FIRRE, ENSG00000261886, CDK5RAP3, ENSG00000133961, AC098649.1, SDR16C5, CHD6, ENSG00000283156, ZNF341-AS1, LDLRAD4-AS1, MIR638, CDKL5, ENSG00000273345,
ZRANB2-DT, ENSG00000268186, ETNK2, TCF4-AS1, VTRNA2-1, ENSG00000272789, ENSG00000260005, ENSG00000254966, ABCC1, SNED1, LOC100310782, BMP6, MAPKAP1, ENSG00000273712, MAP7D1, CCDC89, ENSG00000250519, NDUFA2, TRRAP, CCDC141, DHTKD1, ENSG00000237799, HYI-AS1, TPI1P2, PKD2,
THBS1, ILDR2, GSK3B-DT, ENSG00000273171, CORO6, AC020931.1, ACTR5, ZNF295-AS1, RPL5P11, CSDE1, AC104985.1, ZNF571, ENSG00000231392, TMEM14A, AC004706.1, ENSG00000243479, SLC5A4-AS1, CDK7, AC079598.1, PXDNL, PSKH1, GEMIN4, FGL1, CHCHD4, PTP4A2,
G3BP1, LOC124900399, STON2, ENSG00000235685, GGPS1, POLK, ENSG00000248528, ENSG00000240416, HEY2-AS1, ENSG00000260778, ENSG00000214347, KCNS3, ARPP19, ENSG00000227644, LOC105370921, ANGPT1, INTS10, CDH17, RPS4XP16, SEC1P, FIRRM, RRAGA, MICB, BET1L, SPINK2,
MXD1, MED16, JAK2, FTX, LINC02730, UBE2CP2, GOPC, SPATS2, ADAM33, SPATS2L, ZNF837, PILRA, ENSG00000258741, LOC101929460, PLS3-AS1, ENSG00000275666, COMMD4, SVEP1, MOSMO, IGF2BP2, NDRG3, MSL2, RNA5SP197, ADCYAP1, ENSG00000283201,
KCNH6, VEGFC, PCMT1, ENSG00000226330, REXO4, ENSG00000230899, AC091564.6, NFIC, DNAJA1, ENSG00000260991, CATSPERD, TRIM39, RB1CC1, LINC02412, DDERMMAL, ISCA2, AC099524.1, MYC, DSCR4, DYSF, ENSG00000241318, AP001469.1, RPL10A, ENSG00000258469, LRRC37A6P,
EVA1A, TSHZ1, HLA-DMA, VPS37B, AC091849.2, TSPAN15, THY1, ENSG00000244513, EIF3L, DGKE, MIR3143, SMURF1, PLD6, TSPAN5, CAMSAP2, SETDB2, ENSG00000215790, WWTR1, ENSG00000255145, FAM234B, ELP1, HSD17B7P2, MIR5087, STMP1, ENSG00000248794,
FAM161B, SDHAF4, LINC01056, SLFN12, ATP2C2, DSG2, C1QBP, LPP-AS2, C20orf204, PLPPR2, GATA2, EIF4B, HDDC3, COL25A1, PCP4, FBXO38, C12orf75-AS1, SENP7, ENSG00000251118, RIPK1, TTYH2, ALG14, ENSG00000259498, ENSG00000239503, HMGB2,
ENSG00000224896, RNF20, RBKS, MAT2B, TTLL11-IT1, SNAPC2, DHRS12, KCNA7, LINC02273, ENSG00000236146, ZNF799, AL359551.1, MESP2, TCTN1, ZNF433, KIF23, SLC30A8, RPL31P23, ST6GALNAC5, LARGE-AS1, ENSG00000271538, PTPRU, MAP3K3, L1CAM, INCENP,
HIVEP3, AC007923.4, AL357558.1, B3GAT1, LOC105377603, HOXC4, ZNF678, MARS2, PRSS8, FGFR1OP2, FSTL1, ENSG00000223396, LINC02093, AC008753.2, ENSG00000231770, AP005432.2, KLHDC9, IQCK, PARP10, UBXN7, AL359397.1, SNORD95, CALR3, ZFP64, ENSG00000260443,
SLC25A34, LCN12, LINC01572, TMEM208, THUMPD3, GNB1-DT, LINC01864, CKLF-CMTM1, ENSG00000250522, AC008572.1, STXBP4, PRPF38A, LOC101928994, ARHGAP22, ZNF502, ZNF738, ENSG00000219163, IFNG-AS1, CFAP52, USPL1, BCAS4, ENSG00000226048, ZNF92, ARK2N, ENSG00000203804,
LOC105369911, RBMX2, DEUP1, RPL13AP22, FBLN5, SNRPA1-DT, ENSG00000227141, ENPP2, AC083843.2, GBP1, DCAF11, CISH, FAM193B, FAM177B, VTCN1, RNU1-154P, GPALPP1, LOC105370969, ABHD16A, FGF19, TM9SF2, ENSG00000225720, NET1, ZSWIM7, LOC100421775,
RN7SKP123, Z82214.1, ENSG00000236216, SNORD35B, SLC30A1, AC079305.1, FOSL1, TIGIT, GNGT2, LOC101927839, RUBCN, VSTM4, MPP1, DDHD1, ENSG00000226440, LYST, ENSG00000243024, MNX1, TNIK, ENSG00000267002, ENSG00000227018, KIF11, C18orf54, ENSG00000219681, ENSG00000255339,
ENOX2, TMEM72-AS1, SNORD3J, FBXL19-AS1, NAP1L5, ANKRD26P3, ZNF440, ENSG00000254111, AGBL5, USP43, DDX41, PRSS47P, CSTBP1, AC211476.2, GATA1, HOXB4, TNFRSF13C, PCDH8, F12, HS3ST1, ENSG00000231294, RPL22, GPC5-AS1, BRD7, PRRX2,
RIMS2, AL161669.3, RTN1, FN3KRP, SETD9, AC025183.3, ENPP7P7, ADRA1D, C3orf62, H2BC26, OSGIN2, MRPL35, CORO7, AC093496.1, HID1, HSPB2, CALB2, CADM3, ZNF382, 5S_rRNA, CDCA3P1, FNIP1, CIAO2B, LINC02846, RNF212,
FAUP4, AC023906.3, CCL25, AL392172.1, EGR3, ENSG00000253258, ENSG00000279641, GSDMD, ARSF, NDUFB4, ARMCX2, MIR130AHG, SLITRK5, MASP2, PELI2, SQLE, RNVU1-2, TGOLN2, BTRC, LMO4, LOC124901619, MUC6, ENSG00000277694, HBM, ENSG00000223485,
TIMM10, LEMD2, FOXG1, VGF, ENSG00000251516, ENSG00000235354, RNU1-93P, TRIQK, CMPK1, NPR1, PRXL2A, TBC1D30, FAAP20, ABCC12, AP002008.1, PRDM8, BRAP, ENSG00000254621, LYRM1, ENSG00000228146, HAS2, LINC02889, DNAJC1, PCMTD1, MCRIP2,
ENSG00000186184, LINC00958, WWP2, ENSG00000274760, ENSG00000273654, PRDM11, MTRF1, ANKS3, ENSG00000231471, SAT1-DT, TOX4, RPL22P19, TMT1A, ENSG00000120341, AL583852.1, PSMA6, LRRC20, AL583722.3, OR5AL1, CNKSR1, PFKFB1, RAB23, AC010761.1, PLEKHG5, MBL3P,
RASSF10, TEX30, CCS, ENSG00000262420, PRELID3B, ENSG00000244560, PTPRA, ZNF649, ENSG00000225642, MRPL37, DNAJC3, CABCOCO1, RSL1D1, TMEM25, TMBIM1, ENSG00000213197, ENSG00000255679, ENSG00000234663, TMEM43, NKTR, SLC1A3, GNG11, HTR7, ENSG00000259664, POLR2F-AS1,
AC104534.1, RNU2-63P, ENSG00000242507, PCDH19, LINC01890, CRYBA2, ENSG00000267905, SPART, MROH8, GLP2R, COG6, ELANE, GTF3A, ZC3H6, AC079949.2, LOC124904963, CSNK1G2, ENSG00000230098, ENSG00000227014, CATSPERE, GCHFR, ENSG00000280262, ENSG00000252139, CGA, CAPN14,
MPZL3, TSPEAR, JAKMIP1-DT, MAML1, RUFY1, ENSG00000235084, AC013480.1, AC010729.2, CALML5, RNA5S6, SPATA32, MVB12B, ANKRD18B, LINC01053, ENSG00000263370, RNU6-919P, TUBA4B, ACTR3C, SLC6A4, NEURL2, RHBDL3, EP400P1, KCNC1, ENSG00000275688, C16orf46-AS1,
BNIP5, B9D1, MYBPH, ENSG00000227195, E2F1, AK7, EDEM3, AC010271.2, ENSG00000220804, ENSG00000232098, SFT2D2, LRRC42, ADO, ENSG00000214900, THOC7, CBLB, CLTCL1, AL138885.2, ZBTB25, NINL, DUSP26, NCAPD3, LOC390251, H6PD, TSPAN17,
NCK2, RNU6-1223P, LINC02722, AC008543.5, MGST3, BTBD18, KLF4P1, LINC01109, PRKACB, MOGS, DEGS2, AL049648.1, DENND4A, CCL4L2, FJX1, CHST3, SPDYA, LINC01410, ASXL1, CST2, LURAP1L-AS1, SLC6A17, ENSG00000271500, ENSG00000235072, LINC02725,
AL590714.1, STARD5, METTL21A, TEX41, SNORD93, RAB5B, IGHV5-78, ENSG00000267314, CPEB1, FBXO21, ENSG00000244676, SLC5A1, FGF2, ENSG00000233396, HNRNPH1, SNTA1, RNU1-58P, AL591848.3, PABIR2, ZCCHC14, INAFM2, RPL7AP26, MIR3181, CUL3, RUSF1-DT,
ZNF605, LDHB, ENSG00000238344, ENSG00000226068, ATP6V1G2, AC009495.3, LSM14B, SUCLG1, NAXD, MIER1, C2orf15, DRAP1, SZRD1, LINC01101, CHEK2P2, ACMSD, GAN, LOC101928965, NOL4L-AS1, ANK1, IFIT3, FGR, LOC105371789, GRIP1, TEX48,
MYO19, AC078880.1, ENSG00000197364, PPP1R13L, GALK1, AC018541.1, SUGT1P1, MSL3, LGALS4, MYO3B-AS1, AC007493.2, G6PC3, HLF, MIMT1, GK5, RPN2, ZNF829, SLC15A2, TRPA1, RN7SL340P, RN7SKP241, ZNF554, PRPSAP2, ENSG00000279742, ENSG00000256028,
AGTRAP, ZNF333, HADHB, ENSG00000176659, CYP20A1, SLC60A2-DT, ZNF7, KIFBP, ANKRD9, AC006159.1, ENSG00000251131, RAB40C, LINC02576, USH2A, PIRAT1, DRC10, CIB1, FLYWCH1-AS1, AC018511.2, AC015917.2, SBNO2, AL158207.2, CCT3, FOXI1, OAS1
